Organism: Saccharomyces cerevisiae S288C
Source: Saccharomyces Genome Database phenotype annotations

Genes whose perturbation gives this phenotype (1):
- SMN1 (Smn1p): null, classical genetics, reduction in the levels of adenosine relative to wt cells PMID:35123996

Phenotype: chemical compound accumulation: decreased (adenosine)
Parent terms: is a chemical compound accumulation: decreased
